Organism: Homo sapiens
Source: Harmonizome dataset DISEASES Text-mining Gene-Disease Association Evidence Scores 2025
Set type: disease
Association: gene-disease associations from automated text-mining of biomedical literature
Measurement: association by text-mining

Genes (157):
EWSR1, PLAG1, ZNF444, SMARCB1, SOX10, PBX3, KRT14, NR4A3, GFAP, PBX1, FUS, KRT5, CD99, CD34, KRT7, KLF17, CHCHD7, CD99L2, CALD1, MME, CRTC1, NFATC2, KRT8, HMGA2, MYH14,
ANO1, KIT, NFIB, SYP, CCNB3, DUX4, KRT20, POU5F1, TRPS1, SERPINB5, PECAM1, PATZ1, TP53, MYB, ERBB2, NAB2, MUC4, NUTM1, TP63, NKX2-2, CREB3L2, ENO2, MYOG, MRTFB, MSANTD3,
TLE1, LIFR, KCNIP4, KRT18, ETV6, STAT6, NTRK3, MYBL1, CREB3L1, OGT, CEACAM5, PGR, MFSD1, WT1, TFE3, CREB1, KRT19, ESR1, ALK, MYOD1, CD68, PIP, ZBTB47, PHF1, BCL2,
TCEA1, ETV1, CTNNB1, CDKN2A, ZC3H7B, PAX8, CRTC3, C1orf116, NCAM1, FOXO4, KRT13, PAX3, BICRAL, CDH1, CALB2, WWTR1, RREB1, PANK1, WIF1, CAMTA1, MUC1, KLF15, SSX1, MITF, KRT17,
MDM2, PAX7, SSX2, NKX3-1, HRAS, FOXO1, B3GAT1, NUTM2B, ETV4, PBX2, GATA3, CDX2, PTGER4, ZMIZ2, CLDN4, SMARCA4, RAB4A-AS1, PRDM10, ATF1, PBX4, PDGFRA, TAF15, CHGA, VGLL2, SDC1,
CCND1, NCOA2, KITLG, ADAMTS18, AR, NAPSA, ACTA1, S100A1, USP6, FGFR1, SATB2, CDK4, ZNF44, EGFR, PTPRC, PCNA, GLI1, NDRG1, CREM, KRT15, SLC26A11, MUC6, MAML3, TCF12, HELB,
PLAGL1, CD1E, BICRA, KRT4, CD1A, MUC2, CD1B

Gene set: Myoepithelioma
A sweat gland neoplasm that is composed_of outgrowths of myoepithelial cells from a sweat gland. (Human Disease Ontology, DOID_2661)
